snRNP binding (GO:0070990)
Homo sapiens, miEAA, GO Annotations indirect mature

microRNAs (3):
hsa-miR-193b-3p hsa-miR-383-3p hsa-miR-484
